Organism: Mus musculus
Source: miEAA, GO Annotations indirect mature

microRNAs (111):
mmu-miR-693-5p mmu-miR-466i-3p mmu-miR-10a-5p mmu-miR-143-3p mmu-miR-30b-5p mmu-miR-495-3p mmu-miR-665-3p mmu-miR-1195 mmu-miR-149-5p mmu-miR-425-5p mmu-miR-155-5p mmu-miR-3072-3p mmu-miR-669o-3p mmu-miR-511-5p mmu-miR-129-2-3p mmu-miR-362-3p mmu-miR-30d-5p mmu-miR-1b-5p mmu-miR-292a-5p mmu-miR-26a-5p mmu-miR-30c-5p mmu-miR-466o-3p mmu-miR-758-3p mmu-miR-297a-5p mmu-miR-466c-3p
mmu-miR-7b-5p mmu-miR-200a-3p mmu-miR-804 mmu-miR-5101 mmu-miR-19b-3p mmu-miR-466m-3p mmu-miR-1192 mmu-miR-124-3p mmu-miR-362-5p mmu-miR-741-3p mmu-miR-9-5p mmu-miR-17-5p mmu-miR-1898 mmu-let-7b-5p mmu-miR-24-3p mmu-miR-3058-5p mmu-miR-223-3p mmu-miR-6420 mmu-miR-34b-5p mmu-miR-3971 mmu-miR-3470b mmu-miR-883a-3p mmu-miR-129-1-3p mmu-miR-1896 mmu-miR-5135
mmu-miR-3064-5p mmu-miR-129-5p mmu-miR-301b-3p mmu-miR-30a-5p mmu-miR-181a-5p mmu-miR-3473c mmu-miR-504-5p mmu-miR-340-5p mmu-miR-3064-3p mmu-miR-669a-3-3p mmu-miR-1942 mmu-miR-467f mmu-miR-145a-5p mmu-miR-3087-3p mmu-miR-190a-5p mmu-miR-703 mmu-miR-377-3p mmu-miR-669e-5p mmu-miR-883b-3p mmu-miR-290a-5p mmu-miR-431-5p mmu-miR-15a-5p mmu-miR-669c-3p mmu-miR-466f-3p mmu-miR-137-3p
mmu-miR-541-5p mmu-miR-3108-5p mmu-miR-342-3p mmu-miR-3085-3p mmu-miR-1960 mmu-miR-363-5p mmu-miR-551b-3p mmu-miR-669f-3p mmu-miR-3095-5p mmu-miR-3471 mmu-miR-883a-5p mmu-miR-5098 mmu-miR-466l-3p mmu-miR-3089-5p mmu-miR-10b-5p mmu-miR-103-3p mmu-miR-3065-5p mmu-miR-384-5p mmu-miR-466b-3p mmu-miR-466q mmu-miR-339-5p mmu-miR-324-3p mmu-miR-329-3p mmu-miR-1927 mmu-miR-128-3p
mmu-miR-133a-3p mmu-miR-1199-5p mmu-miR-706 mmu-miR-208a-5p mmu-miR-466p-3p mmu-miR-126a-5p mmu-miR-1264-3p mmu-miR-669a-3p mmu-miR-30e-5p mmu-miR-141-3p mmu-miR-450b-5p

microRNA set: Ras protein signal transduction (GO:0007265)
